Term: renal cell carcinoma
Species: Homo sapiens
Database: DISEASES (Jensen lab), experiments channel; confidence from 1 to 5
Description: A renal carcinoma that has material basis in the lining of the proximal convoluted renal tubule of the kidney.
Identifier: DOID:4450
Synonyms: adenocarcinoma of kidney; chromophil renal cell carcinoma; Grawitz tumor; hypernephroid carcinoma; hypernephroid carcinomas; hypernephroma
Parent terms: is a adenocarcinoma; is a renal carcinoma

Genes annotated directly: confidence 1, TIGA (32):
- STN1 (STN1 subunit of CST complex)
- SH3PXD2A (SH3 and PX domains 2A)
- CRY1 (cryptochrome circadian regulator 1)
- ZNF620 (zinc finger protein 620)
- CDKN2C (cyclin dependent kinase inhibitor 2C)
- SAMD7 (sterile alpha motif domain containing 7)
- ZNF621 (zinc finger protein 621)
- ENTPD3 (ectonucleoside triphosphate diphosphohydrolase 3)
- POGLUT3 (protein O-glucosyltransferase 3)
- ZEB2 (zinc finger E-box binding homeobox 2)
- QTMAN (queuosine-tRNA mannosyltransferase)
- SLK (STE20 like kinase)
- LRRC31 (leucine rich repeat containing 31)
- ABTB3 (ankyrin repeat and BTB domain containing 3)
- EXPH5 (exophilin 5)
- FAF1 (Fas associated factor 1)
- SAMD5 (sterile alpha motif domain containing 5)
- MYNN (myoneurin)
- LRRC34 (leucine rich repeat containing 34)
- ATM (ATM serine/threonine kinase)
- SASH1 (SAM and SH3 domain containing 1)
- ZNF619 (zinc finger protein 619)
- LRRIQ4 (leucine rich repeats and IQ motif containing 4)
- TNFRSF10C (TNF receptor superfamily member 10c)
- RPL14 (ribosomal protein L14)
- RHOBTB2 (Rho related BTB domain containing 2)
- TNFRSF10B (TNF receptor superfamily member 10b)
- NPAT (nuclear protein, coactivator of histone transcription)
- C1orf185 (chromosome 1 open reading frame 185)
- PEBP4 (phosphatidylethanolamine binding protein 4)
- DMRTA2 (DMRT like family A2)
- ACTRT3 (actin related protein T3)

Genes annotated directly: confidence 2, TIGA (10):
EPAS1 UBC NCOR2 ITPR2 DPF3 SCARB1 RGS6 MYEOV SSPN C11orf65
